TG(18:2(9Z,12Z)/18:0/20:2n6)
Homo sapiens, Harmonizome dataset HMDB Metabolites of Enzymes

Link: http://www.hmdb.ca/metabolites/HMDB52443
Set type: metabolite
Association: protein-metabolite associations by manual literature curation
Measurement: association by literature curation

Genes (34):
APOA1, APOA4, APOA5, APOB, APOC3, APOE, CD36, CEL, CES1, CETP, CPT1A, CPT1B, CPT2, DGAT1, DGAT2, LIPA, LIPC, LIPE, LIPF, LIPG, LPL, MGLL, MOGAT1, MOGAT2, MOGAT3,
MTTP, P4HB, PLB1, PNLIP, PNLIPRP1, PNLIPRP2, PNPLA3, PNPLA4, SLC27A1
